# YWHAE

Organism: Homo sapiens
Source: miEAA, miRTarBase mature

microRNAs (123):
hsa-miR-548aq-5p, hsa-miR-320a-3p, hsa-miR-5190, hsa-miR-548y, hsa-miR-6783-5p, hsa-miR-548t-5p, hsa-miR-876-3p, hsa-miR-203b-3p, hsa-miR-203a-5p, hsa-miR-8068, hsa-miR-6891-5p, hsa-miR-186-5p, hsa-miR-548a-5p, hsa-miR-152-5p, hsa-miR-149-5p, hsa-miR-6872-3p, hsa-miR-548am-5p, hsa-miR-6731-5p, hsa-miR-6806-5p, hsa-miR-323a-5p, hsa-miR-409-3p, hsa-miR-548b-5p, hsa-miR-5002-5p, hsa-miR-6838-3p, hsa-miR-5581-3p,
hsa-miR-4271, hsa-miR-548l, hsa-miR-3662, hsa-miR-6758-5p, hsa-miR-548k, hsa-miR-30a-5p, hsa-miR-548as-5p, hsa-miR-6778-5p, hsa-miR-4540, hsa-miR-548ab, hsa-miR-548o-5p, hsa-miR-6738-5p, hsa-miR-548i, hsa-miR-31-5p, hsa-miR-569, hsa-miR-8054, hsa-miR-4433b-3p, hsa-miR-7158-3p, hsa-miR-484, hsa-miR-548au-5p, hsa-miR-548bb-5p, hsa-miR-142-3p, hsa-miR-221-3p, hsa-miR-4276, hsa-miR-33a-3p,
hsa-miR-765, hsa-miR-4445-5p, hsa-miR-4264, hsa-miR-597-3p, hsa-miR-4691-3p, hsa-miR-30c-1-3p, hsa-miR-548h-5p, hsa-miR-6734-5p, hsa-miR-559, hsa-miR-4468, hsa-miR-548n, hsa-let-7b-5p, hsa-miR-548ae-5p, hsa-miR-5693, hsa-miR-194-3p, hsa-miR-200c-5p, hsa-miR-548az-5p, hsa-miR-1266-3p, hsa-miR-4779, hsa-miR-548ap-5p, hsa-let-7e-5p, hsa-miR-548c-5p, hsa-miR-182-3p, hsa-miR-877-3p, hsa-miR-3173-3p,
hsa-miR-4748, hsa-miR-26a-5p, hsa-miR-548ar-5p, hsa-miR-30a-3p, hsa-miR-1914-3p, hsa-miR-6825-5p, hsa-miR-5192, hsa-miR-3977, hsa-miR-4775, hsa-miR-7106-5p, hsa-miR-548w, hsa-miR-30c-2-3p, hsa-miR-548d-5p, hsa-miR-4711-3p, hsa-miR-30e-3p, hsa-miR-122b-5p, hsa-miR-548ay-5p, hsa-miR-1233-5p, hsa-miR-4725-3p, hsa-miR-4495, hsa-miR-3184-5p, hsa-miR-548j-5p, hsa-miR-6788-5p, hsa-miR-653-5p, hsa-miR-550a-3p,
hsa-miR-548ak, hsa-miR-302a-5p, hsa-miR-6509-5p, hsa-miR-8085, hsa-miR-548ad-5p, hsa-miR-10b-3p, hsa-miR-548b-3p, hsa-miR-423-5p, hsa-miR-92b-3p, hsa-miR-4786-5p, hsa-miR-32-3p, hsa-miR-548av-5p, hsa-miR-4797-3p, hsa-miR-3133, hsa-miR-5194, hsa-miR-6878-5p, hsa-miR-329-5p, hsa-miR-5087, hsa-miR-6780b-5p, hsa-miR-4464, hsa-miR-769-5p, hsa-miR-2053, hsa-miR-100-5p
